Organism: Homo sapiens
Source: GenCC gene-disease validity submissions

Genes (3):
- HNRNPA1 (heterogeneous nuclear ribonucleoprotein A1): supportive (autosomal dominant, Orphanet) PMID:23455423
- HNRNPA2B1 (heterogeneous nuclear ribonucleoprotein A2/B1): supportive (autosomal dominant, Orphanet) PMID:23455423
- VCP (valosin containing protein): definitive (autosomal dominant, ClinGen) PMID:15034582 PMID:16247064; supportive (autosomal dominant, Orphanet) PMID:15034582 PMID:20301649

Disease: inclusion body myopathy with Paget disease of bone and frontotemporal dementia
Identifier: MONDO:0000507
